Organism: Homo sapiens
Source: miEAA, SM2miR mature

microRNAs (56):
hsa-let-7b-3p hsa-miR-106a-5p hsa-miR-1227-3p hsa-miR-124-3p hsa-miR-126-3p hsa-miR-127-3p hsa-miR-129-2-3p hsa-miR-132-3p hsa-miR-134-5p hsa-miR-140-5p hsa-miR-155-5p hsa-miR-17-3p hsa-miR-182-5p hsa-miR-183-5p hsa-miR-193b-5p hsa-miR-197-3p hsa-miR-200b-3p hsa-miR-206 hsa-miR-22-5p hsa-miR-24-1-5p hsa-miR-299-3p hsa-miR-30c-1-3p hsa-miR-30e-3p hsa-miR-337-5p hsa-miR-345-5p
hsa-miR-34a-5p hsa-miR-373-3p hsa-miR-376a-3p hsa-miR-379-5p hsa-miR-381-3p hsa-miR-382-5p hsa-miR-383-5p hsa-miR-409-3p hsa-miR-425-5p hsa-miR-432-5p hsa-miR-450a-5p hsa-miR-487b-3p hsa-miR-502-3p hsa-miR-516a-5p hsa-miR-542-3p hsa-miR-548c-3p hsa-miR-574-3p hsa-miR-593-3p hsa-miR-595 hsa-miR-629-5p hsa-miR-654-3p hsa-miR-660-5p hsa-miR-744-3p hsa-miR-760 hsa-miR-769-5p
hsa-miR-877-3p hsa-miR-9-3p hsa-miR-92a-3p hsa-miR-936 hsa-miR-96-5p hsa-miR-99b-5p

microRNA set: Vorinostat (SAHA)
